# translation repressor activity mRNA regulatory element binding

Organism: Homo sapiens
Source: miEAA, miRPathDB GO Molecular function mature

microRNAs (12):
hsa-miR-27a-3p, hsa-miR-208a-3p, hsa-miR-208b-3p, hsa-miR-15b-5p, hsa-miR-3692-3p, hsa-miR-449a, hsa-miR-5011-3p, hsa-miR-103a-3p, hsa-miR-205-5p, hsa-miR-138-5p, hsa-miR-4302, hsa-miR-107
